GO term: disulfide oxidoreductase activity
Species: Macaca mulatta
Database: Gene Ontology annotations
Description: Catalysis of the reaction: substrate with reduced sulfide groups = substrate with oxidized disulfide bonds.
Identifier: GO:0015036
Synonyms: disulphide oxidoreductase activity
Parent terms: is a oxidoreductase activity, acting on a sulfur group of donors
Child terms with annotated genes: protein-disulfide reductase activity (37); glutathione disulfide oxidoreductase activity (7); thiol oxidase activity (6)
Aspect: molecular function
Evidence codes: IBA biological aspect of ancestor; IEA electronic annotation

Genes annotated directly (5):
- GLRX5 (glutaredoxin 5): enables, IBA; IEA
- LOC114675523: enables, IBA
- TMX1 (thioredoxin related transmembrane protein 1): enables, IBA; IEA
- TMX2 (thioredoxin related transmembrane protein 2): enables, IBA; IEA
- TMX4 (thioredoxin related transmembrane protein 4): enables, IBA

Genes annotated directly: enables, IEA (4):
- TXNL1 (thioredoxin like 1)
- ERO1B (endoplasmic reticulum oxidoreductase 1 beta)
- DNAJC10 (DnaJ heat shock protein family (Hsp40) member C10)
- GLRX (glutaredoxin)

Shown not to apply (1):
- GLRX3 (glutaredoxin 3): enables, IBA

Further genes annotated to more specific terms (38):
TXNDC2, F7FDU7, F6UJ19, GSTO1, TXN2, QSOX1, A0A1D5RDJ5, TXNRD1, TXNRD3, PDIA2, SELENOT, CLIC3, PGK1, TXNRD2, PDIA3, GSTO2, TXNDC17, TXNDC12, GFER, CLIC1, PDIA5, GSR, ERO1A, F7H9E3, COA6,
EEF1E1, TMX3, QSOX2, PDIA4, COA7, F7FG46, NXN, P4HB, GLRX2, CCS, PDIA6, TXN, CHCHD4
